# Increased Grooming Behavior MP:0001441

Organism: Mus musculus
Source: Enrichr library MGI Mammalian Phenotype Level 4 2024
Set type: genes associated with a phenotype
Resource: http://www.informatics.jax.org/

Genes (70):
Bex3, Taok1, Tbr1, Qki, Atp2b1, Slc6a5, Dlg4, En2, Elfn2, Gtf2ird1, Foxo6, Nos1, Eif4ebp2, Hdac4, Itpr3, Mbd5, Shank2, Htt, Ank2, Grin1, Dlgap3, Htr2c, Csmd3, Arid1b, Neurod2,
Scn1a, Hprt1, ARMCX5-GPRASP2, Slitrk5, Cntnap4, Fmr1, Jakmip1, Shank3, Frmd5, Slc9a9, L1cam, Vrk3, Arhgap44, Grn, Drgx, Atp1a2, Mir592, Prrt2, Crebbp, Lrrk2, Hoxb8, Prex1, Pak2, Arhgap32, Nexmif,
Slc6a8, Cyp19a1, Hmga2, Kmt2d, Nat8l, Nbea, Mecp2, Zfp462, Syn2, Plppr5, Tnf, Tcf4, Kif3b, Chd8, Eid1, Dlgap1, Pogz, Elp2, Cntnap2, Nrxn1
